Organism: Sus scrofa
Source: Gene Ontology annotations
Aspect: molecular function
Evidence codes: EXP inferred from experiment; IBA biological aspect of ancestor; IEA electronic annotation; ISS sequence or structural similarity

Genes annotated directly (1):
- CGAS: enables, EXP PMID:23722159; IEA; ISS; IBA

GO term: 2',3'-cyclic GMP-AMP synthase activity
Catalysis of the reaction: ATP + GTP = 2 diphosphate + cyclic G-P(2'-5')A-P(3'-5') (cyclic 2',3' GAMP).
Identifier: GO:0061501
Synonyms: 2',3' cyclic GMP-AMP synthase activity; 2',3' cyclic-GMP-AMP synthase activity; cyclic 2',3' GAMP synthase activity
Parent terms: is a cyclic GMP-AMP synthase activity
